GO0003281 ventricular septum development
Mus musculus, miEAA, miRWalk GO mature

microRNAs (12):
mmu-let-7c-5p, mmu-miR-15a-5p, mmu-miR-17-5p, mmu-miR-19b-3p, mmu-miR-1a-3p, mmu-miR-223-3p, mmu-miR-23b-3p, mmu-miR-26a-5p, mmu-miR-301b-3p, mmu-miR-324-3p, mmu-miR-7b-5p, mmu-miR-9-5p
